Organism: Saccharomyces cerevisiae S288C
Source: Gene Ontology annotations
Aspect: biological process
Evidence codes: IEA electronic annotation; IGI genetic interaction; IMP mutant phenotype

Genes annotated directly (5):
- MRK1 (putative serine/threonine protein kinase MRK1): involved in, IGI with RIM11, MCK1, YGK3 PMID:10958669
- PIB1 (phosphatidylinositol-3-phosphate-binding ubiquitin-protein ligase): involved in, IMP PMID:31604822
- RPN1 (proteasome regulatory particle base subunit RPN1): involved in, IEA
- RPN2 (proteasome regulatory particle base subunit RPN2): involved in, IEA
- RPN3 (proteasome regulatory particle lid subunit RPN3): involved in, IEA

Further genes annotated to more specific terms (20):
MND2 CDH1 SAN1 OAZ1 YET2 BLM10 ESS1 MAC1 RPN11 SCM3 UBP6 RSP5 RPT2 PTH2 AMA1 RPT1 CDC20 YET3 YET1 RPN10

GO term: regulation of protein catabolic process
Any process that modulates the frequency, rate or extent of the chemical reactions and pathways resulting in the breakdown of a protein by the destruction of the native, active configuration, with or without the hydrolysis of peptide bonds.
Identifier: GO:0042176
Synonyms: regulation of cellular protein breakdown; regulation of cellular protein catabolic process; regulation of cellular protein catabolism; regulation of cellular protein degradation; regulation of protein breakdown; regulation of protein catabolism
Parent terms: is a regulation of catabolic process; is a regulation of protein metabolic process
Regulates: regulates protein catabolic process
Child terms with annotated genes: negative regulation of protein catabolic process (5); positive regulation of protein catabolic process (13); regulation of proteasomal protein catabolic process (11); regulation of ubiquitin-dependent protein catabolic process (14)
